isoleucyl-tRNA aminoacylation
Rattus norvegicus, Gene Ontology annotations

The process of coupling isoleucine to isoleucyl-tRNA, catalyzed by isoleucyl-tRNA synthetase. The isoleucyl-tRNA synthetase is a class-I synthetase. The activated amino acid is transferred to the 2'-OH group of a isoleucine-accetping tRNA. The 2'-O-aminoacyl-tRNA will ultimately migrate to the 3' position via transesterification.

Identifier: GO:0006428
Parent terms: is a tRNA aminoacylation for protein translation
Aspect: biological process
Evidence codes: IBA biological aspect of ancestor; IEA electronic annotation; ISO sequence orthology

Genes annotated directly (2):
- Iars1 (isoleucyl-tRNA synthetase 1): acts upstream of or within, ISO | involved in, IEA; IBA; ISO
- Iars2 (isoleucyl-tRNA synthetase 2, mitochondrial): involved in, IEA; IBA
